Gene list: Tuberous Sclerosis
Species: Homo sapiens
Database: Harmonizome dataset DisGeNET Gene-Disease Associations
Description: OMIM mapping confirmed by DO. [LS]. (Human Disease Ontology, DOID_13515)
Link: https://www.disgenet.org/browser/0/1/0/C0041341
Set type: disease
Association: gene-disease associations curated from genetic association studies
Measurement: genetic association by data aggregation from genome-wide association and other genetic association studies

Genes (276):
AGER, SYBU, IL21, SDHB, WDR45, IRS2, TESC, SPP1, ELOC, GCHFR, IL21R, PHLPP1, ACTB, YWHAB, BCL2L11, ARID1B, CRTC1, MUC1, PLG, LINGO1, CBR1, RPS6, NPC1, CDKN2A, TFRC,
POLDIP2, GRN, ABCA4, DCX, STK11, PSMD9, PKD1, GRHL3, DECR1, SDC2, MAPK3, IL17A, GLRX3, FLNA, PVALB, ANXA6, EREG, MARCHF10, TICAM2, NTF3, SGSM3, NOX4, FLT4, RABGEF1, SLC12A5,
CDX2, MLYCD, TSC1, PTPN4, GPT, IL22, TCOF1, FMR1, IL4, TLR7, AMACR, ABL1, CCL24, CASK, PIK3CG, RHEB, PIK3CD, MAPK14, S100B, UTS2, NFKB1, STIM1, RASA1, ANXA1, VIM,
GC, NGF, ZNRD2, RMDN1, CCL2, CANX, RIPK2, HRAS, NFE2L2, TRPC4, WNT3A, IL6, RBBP4, RNF19A, GABPA, SOX9, TSC2, HGF, VDR, EPHB2, PTGS1, PAM, NQO1, KRAS, ORAI1,
HEXD, TERF2IP, GRM5, CDCA5, MFAP1, LOC105375355, PCNA, TNFRSF11B, WDR45B, AKT1, TNF, BMAL1, PIM3, LAT, APRT, NES, OPN1SW, MT-CO1, MME, KIF1A, CCDC8, PRKAA1, MMP2, DBH, DEPDC5,
LILRB2, RPGRIP1L, FCN2, ABO, RMDN2, IL12A, PIK3CA, ABCC1, LOC101060233, IGF1, CSF2, KLF4, PEX13, BEX3, MTTP, ICAM1, OPN1MW, RPS6KB1, BDNF, SLC12A3, PAK2, TMED7, IFNG, PARK7, PRDX1,
SPINT1, AMH, IL1B, PRKAA2, PTEN, DKK1, AHSA1, CD8A, BEX2, MAPK1, MT-CO2, MTOR, PLA2G1B, AQP4, BMP4, SHOX, NTF4, ATM, STAT3, RMDN3, MPP2, RAP1GAP, TNFRSF12A, TYR, IFI27,
UBASH3B, OPN1MW2, CRK, IKBKB, HMBS, C1QBP, MYC, GNA12, FUZ, IRF7, PDCD1, PITX1, OGG1, VEGFA, RGS6, LRPPRC, EGF, AKT2, POMC, MNAT1, PRKD1, ST14, RALGAPB, S100A1, MEN1,
PLB1, GRAP2, EGFR, TNFSF13B, SLC12A2, GSK3B, RPTOR, ING2, PRRX1, CDK7, LIG4, PTGS2, LAMC2, TRIM31, TBC1D9, DDIT4, CCL26, MYO1B, VEGFC, COL18A1, NOTCH1, CHPT1, PDGFRB, GNA11, NF1,
SLC7A5, CIP2A, AKT3, IL6ST, HMGA2, BCL2, CTNNB1, HTR2C, YWHAZ, CLN3, GH1, CXCL8, TP53, SLC2A1, ADIPOQ, TBC1D7, BRAF, TMED7-TICAM2, CDK5R1, GCLC, PRKAB1, IRS1, CTLA4, CCND1, GRIN2C,
TYMS, PIK3C3, EIF4EBP1, IKBKG, IL23A, HCRT, CCN2, DCTN6, FLCN, DHDDS, PTK2B, AIMP2, ABCB1, GJA1, NEUROG2, GFAP, OGA, PLCD1, AMELX, EIF4G1, RAP1A, FLT1, PIK3CB, INHA, PAH,
PPP1R15A
